Neural Crest Stem cell:Hair Follicle
Homo sapiens, Enrichr library CellMarker Augmented 2021

Set type: marker genes of a cell type
Resource: http://biocc.hrbmu.edu.cn/CellMarker/

Genes (99):
C8orf88, SALL2, DACT1, CNRIP1, DTX3, ZIK1, MAGEE1, SMO, SCARF2, ZNF853, GYPC, CCDC136, MAGEH1, TCF4, CCDC184, MMP2, MAGED4, RPSAP41, BEX4, CPXM1, MTCL3, PURG, NUDT11, NUDT10, SYT11,
FHL1, ZNF287, FUZ, TRO, APBA2, NCAM1, JAM3, ZNF256, GGT7, SLC22A17, ZNF569, TUBA1A, CRMP1, LZTS1, CLIP3, CORO2B, SV2A, CRISPLD1, VASH1, NAP1L3, NGFR, GSPT2, ARMCX2, BEND5, BCAT1,
MAGED4B, TCEAL7, LRCH2, CMTM3, PHC1, MAGEL2, DCHS1, NACAD, GAP43, DLG4, CHST2, PCDH18, CHST10, TUB, GPX7, SFRP1, PDZD4, FEZ1, MRC2, KRABD3, AKT3, STK32B, BEX1, ELOVL4, ADAM23,
SPARC, ITGA4, GNG2, APBB1, TSHZ3, USP51, IFFO1, ATP8B2, ZNF521, VIM, AEBP1, NRXN2, P3H3, STMN3, SYNGR1, NID1, ARHGEF25, USP11, TRIB2, ITM2C, LRRC4B, COLGALT2, TBKBP1, ZCCHC18
